Set: spindle elongation integrity defective early emb WBPhenotype:0000765
Species: Caenorhabditis elegans
Database: WormEnrichr library RNAi Phenotypes WormBase 2018
Set type: genes associated with a phenotype

Genes (31):
pfd-1 par-3 rsa-1 F44A2.3 air-1 F21H12.2 ppfr-1 goa-1 air-2 gpa-16 ima-3 C13F10.7 rack-1 ama-1 ptc-1 bmk-1 gpr-1 mel-26 kxd-1 ekl-1 mbk-2 par-2 tbcd-1 gpr-2 C27D9.1
klp-7 dlgr-1 tpxl-1 epg-2 zen-4 zyg-8
